microRNA set: GO0048102 autophagic cell death
Species: Mus musculus
Database: miEAA, miRWalk GO mature

microRNAs (9):
mmu-miR-155-5p, mmu-miR-425-5p, mmu-miR-503-5p, mmu-miR-26a-5p, mmu-miR-301b-3p, mmu-miR-30e-5p, mmu-miR-221-3p, mmu-miR-136-5p, mmu-miR-223-3p
